microRNA set: thyroid-stimulating hormone-secreting cell differentiation (GO:0060129)
Species: Mus musculus
Database: miEAA, GO Annotations indirect mature

microRNAs (12):
- mmu-miR-378b
- mmu-miR-1897-5p
- mmu-miR-362-5p
- mmu-miR-129-5p
- mmu-miR-687
- mmu-miR-15a-5p
- mmu-miR-501-5p
- mmu-miR-9-5p
- mmu-miR-541-5p
- mmu-miR-16-5p
- mmu-miR-27a-3p
- mmu-miR-124-5p
